Organism: Sus scrofa
Source: Gene Ontology annotations
Aspect: biological process
Evidence codes: IEA electronic annotation

Genes annotated directly (1):
- KARS1: involved in, IEA

GO term: lysyl-tRNA aminoacylation
The process of coupling lysine to lysyl-tRNA, catalyzed by lysyl-tRNA synthetase. The lysyl-tRNA synthetase is a class-II synthetase. The activated amino acid is transferred to the 3'-OH group of a lysine-accetping tRNA.
Identifier: GO:0006430
Parent terms: is a tRNA aminoacylation for protein translation
